Phenotype: Lack of insight
Species: Homo sapiens
Database: Human Phenotype Ontology gene annotations
Description: Lack of insight (Anosognosia) is a neurological condition in which an individual is unaware of his or her own neurological deficit or psychiatric condition. Anosognosia can be associated with mental illness, dementia, and structural brain lesions and can affect an individual's conscious awareness of deficits involving judgment, emotions, memory, executive function, language skills, and motor ability.
Identifier: HP:0000757
Synonyms: Anosognosia
Parent terms: is a Abnormal judgment

Genes with this phenotype in their diseases (11):
- TMEM106B (transmembrane protein 106B): Behavioral variant of frontotemporal dementia (ORPHA:275864, very frequent)
- MAPT (microtubule associated protein tau): Behavioral variant of frontotemporal dementia (ORPHA:275864, very frequent)
- GRN (granulin precursor): Behavioral variant of frontotemporal dementia (ORPHA:275864, very frequent)
- VCP (valosin containing protein): Behavioral variant of frontotemporal dementia (ORPHA:275864, very frequent)
- LAMB1 (laminin subunit beta 1): adult-onset leukoencephalopathy without lacunae (OMIM:621424, 4/4)
- TREM2 (triggering receptor expressed on myeloid cells 2): Behavioral variant of frontotemporal dementia (ORPHA:275864, very frequent); polycystic lipomembranous osteodysplasia with sclerosing leukoencephalopathy 1 (OMIM:221770)
- TYROBP (transmembrane immune signaling adaptor TYROBP): polycystic lipomembranous osteodysplasia with sclerosing leukoencephalopathy 1 (OMIM:221770)
- TBP (TATA-box binding protein): spinocerebellar ataxia type 17 (OMIM:607136)
- PSEN1 (presenilin 1): Behavioral variant of frontotemporal dementia (ORPHA:275864, very frequent)
- CHMP2B (charged multivesicular body protein 2B): Behavioral variant of frontotemporal dementia (ORPHA:275864, very frequent); frontotemporal dementia and/or amyotrophic lateral sclerosis 7 (OMIM:600795)
- SQSTM1 (sequestosome 1): Behavioral variant of frontotemporal dementia (ORPHA:275864, very frequent)
